Organism: Rattus norvegicus
Source: Gene Ontology annotations
Aspect: biological process
Evidence codes: IEP expression pattern

Genes annotated directly (8):
- Hnrnpa2b1 (heterogeneous nuclear ribonucleoprotein A2/B1): involved in, IEP PMID:23139218
- Htr1b (5-hydroxytryptamine receptor 1B): involved in, IEP PMID:11882579
- Ccn2 (cellular communication network factor 2): involved in, IEP PMID:19521108
- Nts (neurotensin): involved in, IEP PMID:7623287
- Prss8 (serine protease 8): involved in, IEP PMID:17468916
- Src (SRC proto-oncogene, non-receptor tyrosine kinase): involved in, IEP PMID:16157790
- Kras (KRAS proto-oncogene, GTPase): involved in, IEP PMID:16543373
- Kcnj10 (potassium inwardly-rectifying channel, subfamily J, member 10): involved in, IEP PMID:20466875

Further genes annotated to more specific terms (87):
AABR07013776.1, Aanat, Ace, Acvr1c, Agtr1a, Aifm1, Asns, Atp2b1, Avpr1a, Bard1, Bax, Bcl2, Bdh1, Calm1, Calm2, Calm3, Card9, Cartpt, Ccnd1, Ccne1, Cdkn1a, Comt, Crh, Csn1s1, Cyba,
Cybb, Cyp11a1, Edn1, Ep300, Fcgr1a, Fos, Fosb, Fosl1, Foxo3, Gper1, Grin2b, Grm5, Hcn2, Hcn4, Hdac6, Hdac8, Hsd17b3, Hsd3b1, Hsd3b2, Htr7, Igf1r, Inhba, Junb, Kcnh8, Lck,
Lmnb1, Maob, Mfn1, Nefl, Nos3, Npas4, Nr3c1, Nr3c2, Ntrk3, Parp1, Pebp1, Pf4, Phlda1, Prkca, Prkn, Ptgs1, Ptprc, Ran, Reln, Rpl27, Scnn1a, Scnn1b, Scnn1g, Serpina7, Serpine1,
Sgk1, Sh3rf1, Slc12a3, Slc18a2, Star, Stk39, Tbx5, Th, Trh, Ucn3, Vdr, Wnk4

GO term: response to mineralocorticoid
Any process that results in a change in state or activity of a cell or an organism (in terms of movement, secretion, enzyme production, gene expression, etc.) as a result of a mineralocorticoid stimulus. Mineralocorticoids are hormonal C21 corticosteroids synthesized from cholesterol and characterized by their similarity to aldosterone. Mineralocorticoids act primarily on water and electrolyte balance.
Identifier: GO:0051385
Synonyms: response to mineralocorticoid stimulus
Parent terms: is a response to corticosteroid
Child terms with annotated genes: response to corticosterone (51); cellular response to mineralocorticoid stimulus (20); response to 11-deoxycorticosterone (2); response to aldosterone (34)
